Compound: R(+)-Methylindazone
Species: Homo sapiens
Database: Probes & Drugs

Targets (5):
- HSD17B10 (hydroxysteroid 17-beta dehydrogenase 10): biochemical pActivity 4.9
- CYP2C9 (cytochrome P450 family 2 subfamily C member 9): biochemical pActivity 4.4
- CYP3A4 (cytochrome P450 family 3 subfamily A member 4): biochemical pActivity 4.9
- HIF1A (hypoxia inducible factor 1 subunit alpha): biochemical pActivity 4.6
- TSHR (thyroid stimulating hormone receptor): biochemical pActivity 4.5
